GOCC_CBM_COMPLEX
Mus musculus, MSigDB 2026.2.Mm, GO cellular component

CBM complex

Exact source: GO:0032449

Members (5):
- Card9 (caspase recruitment domain family, member 9)
- Malt1 (MALT1 paracaspase)
- Card11 (caspase recruitment domain family, member 11)
- Card14 (caspase recruitment domain family, member 14)
- Bcl10 (B cell leukemia/lymphoma 10)
